Organism: Xenopus laevis
Source: Alliance of Genome Resources disease annotations
Evidence codes: IEA electronic annotation

Associated genes (2):
- cox10.L (cytochrome c oxidase assembly factor heme A:farnesyltransferase COX10 L homeolog): implicated via orthology, IEA based on COX10 (Hsa)
- cox10.S (cytochrome c oxidase assembly factor heme A:farnesyltransferase COX10 S homeolog): implicated via orthology, IEA based on COX10 (Hsa)

Disease: mitochondrial complex IV deficiency nuclear type 3
A COX deficiency, benign infantile mitochondrial myopathy that has material basis in homozygous or compound heterozygous mutation in the COX10 gene on chromosome 17p12.
Identifier: DOID:0070492
Synonyms: MC4DN3
Parent terms: is a autosomal recessive disease; is a COX deficiency, benign infantile mitochondrial myopathy
